methylmalonic aciduria and homocystinuria type cblF
Rattus norvegicus, Rat Genome Database disease ontology annotations

A methylmalonic acidemia that is characterized by the accumulation of cobalamin in lysosomes which is then unable to synthesize the cofactors adenosylcobalamin (AdoCbl) and methylcobalamin (MeCbl) and that has material basis in homozygous or compound heterozygous mutation in the LMBRD1 gene on chromosome 6q13.

Identifier: DOID:0050717
Synonyms: cblF; cobalamin F deficiency; cobalamin F disease; defect in lysosomal release of cobalamin; MAHCF; Methylmalonic Acidemia and Homocystinuria, CblF Type
Parent terms: is a Methylmalonic Aciduria and Homocystinuria
Evidence codes: ISO sequence orthology

Genes annotated directly (1):
- Lmbrd1 (LMBR1 domain containing 1): ISO from OMIM; ISO from ClinVar PMID:16199547; ISO from CTD PMID:22922874
